PMC6923575-NIHMS1531599-supplement-Table.xlsx-S1b-Table S1B Recurrent Super Enhancers Or Stretch Enhancers Involved In MYC SV MYC
Homo sapiens, Enrichr library Rummagene transcription factors

Study: PMC6923575
Set type: gene sets mined from supplementary tables of open-access papers
Resource: https://rummagene.com/

Genes (11):
BCL2 EDNRB FCHSD2 FOXO3 NSMCE2 PRDM1 SCAMP5 SMAP2 TENT5C TXNDC5 XBP1
